Organism: Homo sapiens
Source: Harmonizome dataset GO Biological Process Annotations 2023
Set type: biological process
Association: gene-biological process associations from curated gene annotations
Measurement: association by literature curation

Genes (10):
VAMP3 VAMP1 VAMP4 UVRAG VAMP2 CLTRN STXBP1 VAMP8 SNCA STXBP6

Set: SNARE complex assembly
The aggregation, arrangement and bonding together of a set of components to form a SNARE complex, a protein complex involved in membrane fusion; a stable ternary complex consisting of a four-helix bundle, usually formed from one R-SNARE and three Q-SNAREs with an ionic layer sandwiched between hydrophobic layers. (Gene Ontology, GO_0035493)
Link: http://amigo.geneontology.org/amigo/term/GO_0035493
